positive regulation of circadian sleep/wake cycle, wakefulness (GO:0010841)
Homo sapiens, miEAA, GO Annotations indirect mature

microRNAs (9):
hsa-miR-1238-3p, hsa-miR-1251-3p, hsa-miR-142-3p, hsa-miR-31-3p, hsa-miR-3158-3p, hsa-miR-4446-3p, hsa-miR-4705, hsa-miR-5088-5p, hsa-miR-670-3p
